# TSPAN7

Organism: Homo sapiens
Source: miEAA, NPInter mature

microRNAs (58):
hsa-miR-105-3p, hsa-miR-1179, hsa-miR-122-3p, hsa-miR-124-3p, hsa-miR-1306-3p, hsa-miR-136-3p, hsa-miR-137-3p, hsa-miR-138-2-3p, hsa-miR-144-3p, hsa-miR-16-2-3p, hsa-miR-195-3p, hsa-miR-2052, hsa-miR-223-3p, hsa-miR-302f, hsa-miR-3074-3p, hsa-miR-3138, hsa-miR-3140-3p, hsa-miR-3143, hsa-miR-3145-3p, hsa-miR-3146, hsa-miR-3156-5p, hsa-miR-3164, hsa-miR-3175, hsa-miR-3202, hsa-miR-338-3p,
hsa-miR-33a-3p, hsa-miR-33b-3p, hsa-miR-34a-3p, hsa-miR-34c-3p, hsa-miR-369-3p, hsa-miR-374a-3p, hsa-miR-374c-5p, hsa-miR-376c-3p, hsa-miR-409-3p, hsa-miR-423-3p, hsa-miR-4257, hsa-miR-4305, hsa-miR-4313, hsa-miR-448, hsa-miR-449a, hsa-miR-449b-3p, hsa-miR-488-3p, hsa-miR-493-3p, hsa-miR-513b-5p, hsa-miR-543, hsa-miR-548c-3p, hsa-miR-548u, hsa-miR-555, hsa-miR-578, hsa-miR-586,
hsa-miR-643, hsa-miR-650, hsa-miR-655-3p, hsa-miR-7-1-3p, hsa-miR-7-2-3p, hsa-miR-744-3p, hsa-miR-889-3p, hsa-miR-943
